beta-mannosidosis
Drosophila melanogaster, Alliance of Genome Resources disease annotations

A lysosomal storage disease that has material basis in deficiency of the beta-A-manosidase enzyme resulting in the disruption of N-linked glycoprotein oligosaccharide catabolism.

Identifier: DOID:3633
Synonyms: BETA-D-MANNOSIDOSIS; beta-mannosidase deficiencies; beta Mannosidase Deficiency; beta-Mannosidoses; Lysosomal beta A Mannosidosis; Lysosomal beta-Mannosidase Deficiencies
Parent terms: is a lysosomal storage disease; is a Mannosidase Deficiency Diseases
Evidence codes: IEA electronic annotation

Associated genes (1):
- beta-Man (beta-Mannosidase): implicated via orthology, IEA based on MANBA (Hsa), Manba (Mmu)
